GO term: channel activity
Species: Homo sapiens
Database: Gene Ontology annotations
Description: Enables the energy-independent facilitated diffusion of a solute through a transmembrane aqueous pore or channel. Stereospecificity is not exhibited but this transport may be specific for a particular molecular species or class of molecules.
Identifier: GO:0015267
Synonyms: channel/pore class transporter activity; nonselective channel activity
Parent terms: is a passive transmembrane transporter activity
Child terms with annotated genes: monoatomic ion channel activity (436); ammonium channel activity (10); water channel activity (15); glycerol channel activity (6); methylammonium channel activity (1); urea channel activity (3); wide pore channel activity (39); gated channel activity (315); narrow pore channel activity (20); hydrogen peroxide channel activity (3); bicarbonate channel activity (3)
Aspect: molecular function
Further genes annotated only to more specific terms: 462
Evidence codes: IBA biological aspect of ancestor; IDA direct assay; IEA electronic annotation; IMP mutant phenotype; NAS non-traceable author statement; TAS traceable author statement

Genes annotated directly (11):
- MPV17 (mitochondrial inner membrane protein MPV17): enables, IMP PMID:25861990; IBA
- TRPA1 (transient receptor potential cation channel subfamily A member 1): enables, TAS PMID:10066796; IEA
- BCL2 (BCL2 apoptosis regulator): enables, IDA PMID:9219694; IBA
- P2RX6 (purinergic receptor P2X 6): enables, TAS PMID:9242461
- CHRNG (cholinergic receptor nicotinic gamma subunit): enables, TAS PMID:3967651; IEA
- CHRNB3 (cholinergic receptor nicotinic beta 3 subunit): enables, TAS PMID:7690916
- ANO9 (anoctamin 9): enables, IDA PMID:29604966; IEA
- CLDN17 (claudin 17): enables, IDA PMID:26194246
- AQP9 (aquaporin 9): enables, IDA (has input D-mannitol; has input D-glucitol; has input (R)-3-hydroxybutyrate; has input arsenite(1-); has input (S)-lactate) PMID:10564231; IDA (has input (S)-lactate) PMID:35054513; IEA
- CHRNB1 (cholinergic receptor nicotinic beta 1 subunit): enables, IMP PMID:8872460
- BAX (BCL2 associated X, apoptosis regulator): enables, IDA PMID:9219694; IBA

Genes annotated directly: enables, IEA (23):
AQP1 AQP10 AQP11 AQP12A AQP12B AQP2 AQP3 AQP4 AQP5 AQP6 AQP7 AQP7B AQP8 BEST1 BEST2 BEST3 BEST4 MIP P2RX7 PANX1 PANX2 PANX3 PKD2

Genes annotated directly: enables, IBA (7):
- BAK1 (BCL2 antagonist/killer 1)
- BCL2A1 (BCL2 related protein A1)
- BCL2L1 (BCL2 like 1)
- BCL2L10 (BCL2 like 10)
- BCL2L2 (BCL2 like 2)
- BOK (BCL2 family apoptosis regulator BOK)
- MCL1 (MCL1 apoptosis regulator, BCL2 family member)

Shown not to apply (1):
- TMEM266 (transmembrane protein 266): enables, IDA PMID:25165868

Complexes and other annotated entities (3):
- HCN3 channel complex: enables, NAS PMID:16043489
- HCN1 channel complex: enables, NAS PMID:16043489
- HCN4 channel complex: enables, NAS PMID:20829353
